histone binding
Sus scrofa, Gene Ontology annotations

Binding to a histone, any of a group of water-soluble proteins found in association with the DNA of eukaryotic or archaeal chromosomes. They are involved in the condensation and coiling of chromosomes during cell division and have also been implicated in gene regulation and DNA replication. They may be chemically modified (methylated, acetlyated and others) to regulate gene transcription.

Identifier: GO:0042393
Parent terms: is a protein binding
Aspect: molecular function
Evidence codes: IBA biological aspect of ancestor; IEA electronic annotation; ISS sequence or structural similarity

Genes annotated directly (3):
- SMARCA5 (SWI/SNF related, matrix associated, actin dependent regulator of chromatin, subfamily a, member 5): contributes to, IEA
- UIMC1 (ubiquitin interaction motif containing 1): enables, IEA; ISS
- RAG1 (recombination activating 1): enables, IEA; ISS

Genes annotated directly: enables, IEA (58):
STPG4, PIH1D1, PARP9, HDAC2, JAK2, HAT1, CTCFL, BRD7, PRMT6, UHRF1, USP51, SPHK2, KDM5A, ATRX, SAP30L, RNF20, SMARCA4, WRAP53, RBBP5, UHRF2, AGER, SNCA, DAXX, APLF, RNF168,
HIRA, KDM1B, TONSL, GLYR1, IPO9, USP16, MCM3AP, RCC1, DNAJC2, DTX3L, WDTC1, GRWD1, H2AX, SART3, TNKS, ZZEF1, HINFP, MCM2, BRDT, MLLT3, KMT5C, MLLT10, KDM5B, ZNHIT1, TBL1XR1,
ZZZ3, CTSL, VPS72, CHD8, PHF14, BCAS3, MLLT6, PRMT7

Genes annotated directly: enables, IBA (40):
- A0A287BC38
- A0A5G2QK72
- A0A8D1C1A9
- A0A8W4FG93
- ANP32A (acidic nuclear phosphoprotein 32 family member A)
- ATAD2 (ATPase family AAA domain containing 2)
- ATAD2B (ATPase family AAA domain containing 2B)
- CHD3 (chromodomain helicase DNA binding protein 3)
- CHD6 (chromodomain helicase DNA binding protein 6)
- CHD7 (chromodomain helicase DNA binding protein 7)
- DEK (DEK proto-oncogene)
- INO80 (INO80 complex ATPase subunit)
- L3MBTL1 (L3MBTL histone methyl-lysine binding protein 1)
- L3MBTL3 (L3MBTL histone methyl-lysine binding protein 3)
- LOC106506652 (putative testis-specific Y-encoded-like protein 3)
- MBTD1 (mbt domain containing 1)
- NAP1L1 (nucleosome assembly protein 1 like 1)
- NAP1L3 (nucleosome assembly protein 1 like 3)
- NAP1L4 (nucleosome assembly protein 1 like 4)
- NPM2 (nucleophosmin/nucleoplasmin 2)
- NPM3 (nucleophosmin/nucleoplasmin 3)
- PHC2 (polyhomeotic homolog 2)
- PTMA (prothymosin alpha)
- PTMS (parathymosin)
- RBBP4 (RB binding protein 4, chromatin remodeling factor)
- SAMD11 (sterile alpha motif domain containing 11)
- SAMD7 (sterile alpha motif domain containing 7)
- SBNO1 (strawberry notch homolog 1)
- SBNO2 (strawberry notch homolog 2)
- SCMH1 (Scm polycomb group protein homolog 1)
- SCML2 (Scm polycomb group protein like 2)
- SCML4 (Scm polycomb group protein like 4)
- SMARCC1 (SWI/SNF related, matrix associated, actin dependent regulator of chromatin subfamily c member 1)
- SMARCC2 (SWI/SNF related, matrix associated, actin dependent regulator of chromatin subfamily c member 2)
- SRCAP (Snf2 related CREBBP activator protein)
- SSRP1 (structure specific recognition protein 1)
- TSPYL1 (TSPY like 1)
- TSPYL2 (TSPY like 2)
- TSPYL4 (TSPY like 4)
- TSPYL5 (TSPY like 5)

Genes annotated directly: enables, IBA; IEA (18):
AIRE, ANP32E, ASF1A, BAZ1B, CHD2, CHD5, L3MBTL2, MYSM1, NAP1L2, NCAPD2, NPM1, PHF6, RBBP7, RNF8, RSF1, SPTY2D1, SUPT6H, YEATS2

Genes annotated directly: enables, IEA; IBA (5):
- COPRS (coordinator of PRMT5 and differentiation stimulator)
- HJURP (Holliday junction recognition protein)
- HPF1 (histone PARylation factor 1)
- SFMBT1 (Scm like with four mbt domains 1)
- SFMBT2 (Scm like with four mbt domains 2)
